# BCL11B (BCL11 transcription factor B)

Organism: Homo sapiens
Source: ChEA3 tissue library, retina
Content: genes co-expressed with the factor in samples of this tissue

Co-expressed genes (300):
ST6GALNAC3, SNHG28, CTD-2561J22.2, AC016717.1, GOLGA8VP, PRSS44P, AC073464.7, RP11-517P14.7, SAXO2, SMTNL2, NAIP, CES4A, MBIP, RPL23P2, RP11-173M1.5, HSD17B3, SLC35A1, ALG6, OR51A1P, ANKDD1A, ACCS, UNK, ZNF663P, SNRPCP3, RP11-365F18.6,
OTOS, CPA2, RP13-228J13.10, RNF130, RP11-175P19.2, TRBV24OR9-2, RP11-213G2.1, DPPA3P3, AC024082.4, OR52I2, CTC-471J1.10, AF038458.4, INHCAP, NAALADL1, RBM26, KRTAP19-5, RP11-203I16.7, RP5-967N21.2, RP11-411B10.8, LRRC37A17P, FDPSP4, USP30, RP6-14C6.3, RP11-281O15.2, RPL21P126,
GSTA4, AC011999.1, RP11-144A16.4, LIPJ, OR52A5, LARP7P1, RP11-325K19.2, KB-1572G7.4, CTD-2057J6.1, SLC22A7, RP11-356M17.1, AZGP1P1, C1orf162, SLITRK1, RP11-302F12.4, RAB6C, CALCA, SLC25A41, GAS2L2, RP11-187E13.3, LRRC37A12P, SOCS2P2, RNPC3, RP11-443B9.1, USP17L18,
APOOP2, RP5-879K22.1, NKG7, RP11-575C1.1, RP11-502F1.2, RP3-340H11.2, RP5-884C9.3, ABCG8, OR14K1, RP13-77O11.12, RP11-265B8.5, CTD-2200P10.3, IFNA4, RFPL4AP6, AC009500.2, MRPS36P5, PUDPP1, RNF19BPX, RP11-585K6.2, MTCO1P54, AE000659.41, RP11-101B14.4, EIF4A2P5, ATP5MGP5, HMGN2P31,
RP11-432M8.20, PDYN, RNASE12, RP1-128M12.3, AL591704.9, RP11-651H2.1, RPL12P23, CTSLP8, TRAJ58, NFE2, FAM197Y1P, OR10AB1P, FGF6, CTD-3093B17.2, RP11-370P15.1, OR7E37P, ZACNP1, RP11-762J3.1, RP11-25C15.1, TNP1, OR5H7P, CDY20P, HNRNPA1P31, OR5H2, AC007967.4,
HLA-DQB3, IGHVII-49-1, RP11-272G22.1, RP11-332E19.1, USP9YP6, RP11-428O23.1, CTB-83J4.3, RP3-378P9.1, RP11-453O22.1, AC011233.2, RP11-109F19.1, AC005626.3, IGHVIII-26-1, RP11-245G13.1, RP5-1024G6.9, RP11-275N1.3, CTA-313A17.5, GU182343.1, MTCO2P32, RP11-529G21.3, RP11-366M4.18, TRAV4, OR4A21P, RP11-19P22.6, RP11-397K18.1,
RP11-793H4.1, SIGLEC21P, RP11-622A1.1, U82671.8, LILRP2, RP11-436P7.1, FAM166AP9, XAGE1A, IGKV3-25, CTA-125H2.3, OR7E163P, SPANXN5, AC018880.1, OR1X5P, TACC1P1, OR13D2P, CENPUP2, OR1A1, PRELID3BP2, PROCA1, OR2V2, RP11-670N15.2, RP11-375N9.2, CDY14P, CDY23P,
RP3-377O6.2, RP4-630C24.1, MAS1LP2, MTCO2P23, RP11-325L12.3, AP000351.4, KRTAP19-9P, SSX14P, OR2J3, S100A12, NOTCH2P1, RP5-859I17.3, OR1X1P, MTND3P24, RP11-241N4.2, RP4-612B18.3, CES1P2, OR2AS2P, AC007327.6, NUTF2P8, OR8B3, MTND1P30, CTB-23I7.3, OR1I1, AC093084.1,
RP11-294C11.7, RPL21P66, RP11-638D14.1, OSBPL9P1, TRAV35, RPL12P36, SAP18P1, RXFP2, RFPL4AP7, TRIM51JP, AC092570.4, AC009263.2, TRGJP1, VN1R79P, RP11-137D19.1, FANCD2P2, NDUFB4P7, RP11-603B13.1, RP13-644M16.4, RP11-536C10.19, DEFB136, HMGB1P18, ARL2BPP3, MTCO2P33, VN1R40P,
IFNL1, RP11-513D4.1, CLUHP11, RP6-127F18.2, RP11-193H5.9, HMGB1P38, RP11-115A15.4, MAGEB3, KRT18P35, GOLGA6L11P, BTBD7P2, AC092638.2, AC012075.1, DNAJA1P1, BX682235.1, RPS29P28, FXNP1, RAB11AP2, HLA-DPA3, CTD-3073N11.5, PRG3, TULP3P1, TMEM260, GEMIN2P1, DDX43P2,
OR4R3P, BPIFB2, HSPD1P21, CALR4P, IGLVVI-25-1, AC018892.8, RP11-552J9.11, PAX4, RP3-491M17.1, OR4A6P, TSPAN16, OR2M1P, RPL12P46, TRAV10, OR5M12P, RP11-512N21.1, OR5AN1, CTD-2593A12.3, GP9, OR5K4, AC005014.5, GRPEL2P3, OR7E87P, AC008984.7, MS4A6E,
KRT84, RP11-80F22.16, CPN1, RP11-1267H10.4, TRBV5-2, AK6P1, SLC35G4, RP11-344G13.2, HNRNPA1P51, RP11-360A9.3, AF003529.2, RPIAP1, OR6R1P, TMCC1P1, MEP1AP4, RP11-513D4.3, NPM1P51, CTD-2302A16.2, KRTAP20-2, MED15P7, AC098817.5, CLECL1, OR2AH1P, IGKV3D-11, SHCBP1L
